# ubiquitin ligase inhibitor activity

Organism: Candidozyma auris
Source: Gene Ontology annotations
Aspect: molecular function
Evidence codes: IEA electronic annotation

Binds to and stops, prevents or reduces the activity of a ubiquitin ligase.

Genes annotated directly (1):
- B9J08_004346: enables, IEA

Identifier: GO:1990948
Parent terms: is a ubiquitin-protein transferase inhibitor activity
